Organism: Homo sapiens
Source: Gene Ontology annotations
Aspect: biological process
Evidence codes: IEA electronic annotation; ISS sequence or structural similarity

Genes annotated directly: involved in, ISS; IEA (4):
HES1, HEY2, SOX4, TGFB2

GO term: ascending aorta morphogenesis
The process in which the anatomical structures of the ascending aorta are generated and organized. The ascending aorta is the portion of the aorta in a two-pass circulatory system that lies between the heart and the arch of aorta. In a two-pass circulatory system blood passes twice through the heart to supply the body once.
Identifier: GO:0035910
Parent terms: is a anatomical structure morphogenesis; part of ascending aorta development; part of aorta morphogenesis
